Organism: Mus musculus
Source: MSigDB 2026.2.Mm, Mammalian Phenotype Ontology

Members (423):
4933425B07Rik a Abca1 Ace Acp2 Actn4 Adamts18 Adar Adipoq Adm Adm2 Aga Ager Agt Alms1 Ampd2 Ank1 Ano1 Ap3b1 Ap3d1 Apcs Apela Apoe Aprt Aqp11
Aqp2 Arfip2 Arhgap35 Arhgdia Arid5b Arl3 Asb4 Ash1l Asl Atp6v0a4 Atp7a B4galt1 B9d1 Bag6 Bbs10 Bbs4 Bcam Bcl2 Bcl2l11 Bcr Bcs1l Bdkrb2 Bhlhe40 Bicc1 Bloc1s5
Bmp4 Bmp7 Bmper Bsg C1galt1 C1qa C3 C4b Cc2d2a Ccni Ccr1 Ccr2 Cd151 Cd1d1 Cd209b Cd2ap Cd55 Cd72 Cdh4 Cdh6 Cdk10 Cdkn1a Cdkn1c Cdkn2c Cebpb
Cep290 Cep55 Cfh Cfi Chd2 Clcn7 Clcnkb Cldn17 Clec2h Clic5 Clmp Clu Col17a1 Col18a1 Col4a1 Col4a3 Col4a4 Col4a5 Colec11 Comt Coro1a Coro2b Cpb2 Cplane1 Cr1l
Crb3 Crim1 Ctbs Cyp19a1 Cyp24a1 Dact3 Dapk1 Dchs1 Dcn Ddr1 Dkc1 Dlg1 Dlg5 Dnase1 Dspp Dtx1 Dusp22 Dzip1l E2f2 Emcn Ercc1 Ermp1 Esr1 Esrrg F2rl1
Fah Fam20a Fam20c Fam210b Fan1 Fas Fasl Fat1 Fat4 Fbln1 Fcgr2b Fen1 Fgf23 Fgf7 Fgfr2 Fgfrl1 Fgl2 Foxc2 Foxd1 Fras1 Fryl G6pc1 Gadd45a Gadd45b Galnt11
Gas6 Gata5 Gcnt2 Gdf11 Gdnf Gfra1 Glb1 Glis2 Glis3 Gnb1l Gne Golm1 Gpc3 Gpr4 Gprc5a Gpx7 Grhpr Grk6 Grm1 Grn Gstk1 Gstz1 Gt(ROSA)26Sor Gusb Hells
Hexb Hgsnat Hmox1 Hp Hprt1 Hpx Hr Hsd11b2 Hsd17b2 Hspa5 Ido1 Ifih1 Ifng Ift172 Ift88 Igf2bp1 Ikzf3 Il12rb2 Ilk Inpp5e Ins2 Invs Itga1 Itga3 Itsn2
Jak1 Kcnj10 Kcnma1 Kirrel1 Kit Klf1 Klhl3 Lactb Lama5 Lamb2 Lamc1 Lat Lbr Lcat Lep Lepr Lgmn Lgr4 Lifr Limk2 Lin7c Lmx1b Lpo Lrp2 Lrrc55
Lrrc8a Lrrk2 Ltbp1 Lyn Lyst Lzts2 Maf Mafb Magi2 Man2a1 Man2b1 Man2c1 Manba Mark2 Mas1 Mdk Mep1a Mep1b Met Mgat2 Mgat5 Mgat5b Mgp Mir192 Mir210
Mitf Mks1 Mmp14 Mmut Mocos Mpv17 Mta2 Mtss1 Mtus1 Mxi1 Myh9 Myo1e Myo9a Naglu Ncf2 Nckap1l Nedd4l Neil1 Nek1 Nek8 Nek9 Neu1 Nf1 Nf2 Nfat5
Nfe2l2 Nfia Nos1 Nos3 Notch2 Nphp1 Nphp3 Nphs1 Nphs2 Nr3c2 Pax2 Pbx1 Pcca Pcsk2 Pdcd1 Pdgfb Pdgfrb Pds5a Pdss2 Pex13 Pgap3 Pgm3 Pik3c2a Pikfyve Pja2
Pkd1 Pkd2 Pkhd1 Pkn1 Pla2g4a Pla2g6 Plcg2 Pld4 Pmm2 Podxl Polb Pou3f3 Ppt1 Prdx6 Prickle1 Prkag2 Prkcd Prkdc Psap Ptcd2 Ptgis Ptgs2 Ptpn22 Ptprc Ptpro
Pycr2 Rab29 Rab8a Rasgrp1 Rassf5 Rc3h1 Relb Ren1 Ret Rhpn1 Ro60 Rpgrip1l Rpl22 Rrm2b Rtn3 Sall1 Scarf1 Scgb1a1 Sctr Sdc4 Sdccag8 Serpine1 Sgpl1 Sgsh Siglech
Sirt1 Six2 Slc12a1 Slc12a3 Slc19a3 Slc2a9 Slc3a1 Slc4a4 Slc7a7 Slc7a9 Smad3 Socs1 Spp1 Spta1 Sptb Stag1 Stat6 Stk24 Stox1 Suco Sugct Syk Tal1 Tank Tcf21
Tet2 Tfap2b Tfcp2l1 Tgfb1 Tgfb2 Tie1 Tiparp Tk1 Tlr4 Tlr7 Tlr8 Tmem218 Tmem67 Tnfaip2 Tnfrsf13b Tnip1 Tns1 Tns2 Top3b Traf3ip2 Trex1 Trps1 Trpv1 Trpv5 Ttc8
Tusc2 Umod Unc93b1 Uox Upk1a Uros Vegfa Was Whamm Wipf1 Wnt11 Wnt4 Wnt9b Wt1 Wtip Wwtr1 Xdh Xylt2 Zdhhc13 Zfp36 Zfp950 Zmym2 Zng1

Set: MP_ABNORMAL_NEPHRON_MORPHOLOGY
any structural anomaly of the filtering unit of the kidney that includes the renal corpuscle, proximal and distal convoluted tubules, and loop of Henle
Exact source: MP:0003881
